# CH7057288

Organism: Homo sapiens
Source: Probes & Drugs

Targets (4):
- LCK (LCK proto-oncogene, Src family tyrosine kinase): biochemical pActivity 6.52
- NTRK1 (neurotrophic receptor tyrosine kinase 1): inhibitor; biochemical pActivity 8.92; cellular pActivity 8.82
- NTRK2 (neurotrophic receptor tyrosine kinase 2): inhibitor; biochemical pActivity 8.7
- NTRK3 (neurotrophic receptor tyrosine kinase 3): inhibitor; biochemical pActivity 8.55
